# DNA strand resection involved in replication fork processing

Organism: Xenopus laevis
Source: Gene Ontology annotations
Aspect: biological process
Evidence codes: IDA direct assay; IEA electronic annotation; IMP mutant phenotype

The 5' to 3' exonucleolytic resection of DNA at the site of a stalled replication fork that contributes to replication fork processing.

Genes annotated directly (5):
- mre11.L (MRE11 homolog, double strand break repair nuclease L homeolog): acts upstream of or within, IDA PMID:19892829
- nbn.L (nibrin L homeolog): acts upstream of or within, IDA PMID:19892829
- rad50.L (RAD50 homolog, double strand break repair protein L homeolog): acts upstream of or within, IDA PMID:19892829; IEA
- rad50.S (RAD50 homolog, double strand break repair protein S homeolog): acts upstream of or within, IDA PMID:19892829; IEA
- samhd1.L (SAM domain and HD domain 1 L homeolog): acts upstream of or within, IMP PMID:29670289

Identifier: GO:0110025
Parent terms: is a DNA metabolic process; part of replication fork processing
